Organism: Homo sapiens
Source: singleCellBase
Tissue: Cystic adenomatoid

Markers, PMID 32979365 (5):
- ITGAM (integrin subunit alpha M)
- CD68 (CD68 molecule)
- CD14 (CD14 molecule)
- CSF1R (colony stimulating factor 1 receptor)
- ITGAX (integrin subunit alpha X)

Cell type: Monocytes, Cystic adenomatoid
Subtypes: Mononuclear progenitors
Papers: Single-cell transcriptome profiling reveals the mechanism of abnormal proliferation of epithelial cells in congenital cystic adenomatoid malformation
